# ribonucleoside triphosphate phosphatase activity

Organism: Bos taurus
Source: Gene Ontology annotations
Aspect: molecular function
Further genes annotated only to more specific terms: 628
Evidence codes: IBA biological aspect of ancestor; IDA direct assay; IEA electronic annotation; ISS sequence or structural similarity

Catalysis of the reaction: a ribonucleoside triphosphate + H2O = a ribonucleoside diphosphate + H+ + phosphate.

Genes annotated directly (7):
- NTPCR (nucleoside-triphosphatase, cancer-related): enables, IEA; ISS
- ENTPD1 (ectonucleoside triphosphate diphosphohydrolase 1): enables, ISS; IBA; IEA
- ENTPD3 (ectonucleoside triphosphate diphosphohydrolase 3): enables, IBA; IEA
- SMPDL3A (sphingomyelin phosphodiesterase acid like 3A): enables, IEA; ISS
- DHX9 (DExH-box helicase 9): enables, IDA PMID:7511411
- ENTPD2 (ectonucleoside triphosphate diphosphohydrolase 2): enables, IBA; IEA
- ENTPD8 (ectonucleoside triphosphate diphosphohydrolase 8): enables, ISS; IBA; IEA

Genes annotated directly: enables, IEA (7):
DDX20, DHX29, ENTPD4, ENTPD7, RAB17, RHOT1, RHOT2

Identifier: GO:0017111
Synonyms: NTPase activity
Parent terms: is a pyrophosphatase activity
Child terms with annotated genes: GTPase activity (323); ATP hydrolysis activity (320); CTPase activity (2); ITPase activity (1)
